# uroporphyrinogen III biosynthetic process

Organism: Candida parapsilosis CDC317
Source: Gene Ontology annotations
Aspect: biological process
Evidence codes: IEA electronic annotation

The chemical reactions and pathways resulting in the formation of uroporphyrinogen III.

Genes annotated directly (1):
- HEM4 (uroporphyrinogen-III synthase): acts upstream of or within, IEA

Identifier: GO:0006780
Synonyms: uroporphyrinogen III anabolism; uroporphyrinogen III biosynthesis; uroporphyrinogen III formation; uroporphyrinogen III synthesis
Parent terms: is a porphyrin-containing compound biosynthetic process; is a carboxylic acid biosynthetic process; is a uroporphyrinogen III metabolic process
